Organism: Rattus norvegicus
Source: Gene Ontology annotations
Aspect: molecular function
Evidence codes: IEA electronic annotation; ISO sequence orthology

Genes annotated directly (2):
- Sucla2: contributes to, IEA; ISO
- Suclg1: contributes to, ISO

Further genes annotated to more specific terms (27):
Aacs, Acsbg1, Acsbg2, Acsbg3, Acsf2, Acsf3, Acsl1, Acsl3, Acsl4, Acsl5, Acsl6, Acsm1, Acsm2, Acsm3, Acsm4, Acsm5, Acss1, Acss2, Acss3, Dip2a, Slc27a1, Slc27a2, Slc27a3, Slc27a4, Slc27a5,
Slc27a6, Suclg2

GO term: acid-thiol ligase activity
Catalysis of the joining of an acid and a thiol via a carbon-sulfur bond, with the concomitant hydrolysis of the diphosphate bond in ATP or a similar triphosphate.
Identifier: GO:0016878
Parent terms: is a ligase activity, forming carbon-sulfur bonds
Child terms with annotated genes: fatty acid ligase activity (25); CoA-ligase activity (29)
